Organism: Rattus norvegicus
Source: Gene Ontology annotations
Aspect: molecular function
Evidence codes: IBA biological aspect of ancestor; IEA electronic annotation; ISO sequence orthology

Genes annotated directly (3):
- Hs6st1: enables, IBA; IEA; ISO
- Hs6st2: enables, IBA; IEA; ISO
- Hs6st3: enables, IBA; IEA; ISO

GO term: heparan sulfate 6-sulfotransferase activity
Catalysis of the reaction: alpha-D-glucosaminyl-[heparan sulfate](n) + 3'-phosphoadenylyl sulfate = 6-sulfo-alpha-D-glucosaminyl-[heparan sulfate](n) + adenosine 3',5'-bisphosphate + H+.
Identifier: GO:0017095
Synonyms: heparan sulfate 6-O-sulfotransferase activity; heparan sulphate 6-O-sulphotransferase activity
Parent terms: is a heparan sulfate sulfotransferase activity
